GOLGB1 (Homo sapiens): relations recorded in curated interaction databases

GOLGB1 interacts with ACBD3 (IntAct/BioGRID/HPRD) [PMID 11590181, 23572552]; ACE2 (BioGRID) [PMID 34709727]; ACTC1 (BioGRID) [PMID 30890647]; ADRB2 (IntAct/BioGRID) [PMID 28298427]; AFDN (BioGRID) [PMID 34079125]; ANLN (BioGRID) [PMID 31586073]; ANPEP (BioGRID) [PMID 34709727]; ARF1 (BioGRID) [PMID 35844135]; ARF3 (BioGRID) [PMID 35844135]; ARF5 (BioGRID) [PMID 35844135]; ARL1 (BioGRID) [PMID 35844135]; ATG12 (BioGRID) [PMID 34079125]; ATG16L1 (BioGRID) [PMID 37689310]; ATOH1 (BioGRID) [PMID 27542412]; ATP5F1C (BioGRID) [PMID 33961781]; B3GAT1 (BioGRID) [PMID 34079125]; BET1 (IntAct/BioGRID) [PMID 29568061]; BIRC6 (IntAct/BioGRID) [PMID 30021884]; BORCS6 (BioGRID) [PMID 26186194]; BRMS1 (IntAct/BioGRID/HPRD) [PMID 16169070]; BSG (BioGRID) [PMID 34709727]; C3orf52 (BioGRID) [PMID 33961781]; CAV1 (BioGRID) [PMID 34079125]; CAV2 (IntAct/HPRD) [PMID 16169070]; CCDC8 (BioGRID) [PMID 24711643].
GOLGB1 interacts with CCDC93 (IntAct/BioGRID) [PMID 26496610]; CDC42 (BioGRID) [PMID 31871319]; CDC5L (IntAct/BioGRID) [PMID 20467437, 31413325]; CDH1 (BioGRID) [PMID 25468996]; CEP126 (IntAct/BioGRID/HPRD) [PMID 16169070]; CEP135 (IntAct/BioGRID) [PMID 26496610, 34079125]; CFAP157 (IntAct/BioGRID) [PMID 30021884]; CFTR (IntAct) [PMID 36012204]; CHMP4B (BioGRID) [PMID 31586073]; CLDN4 (BioGRID) [PMID 36237976]; CLEC4D (BioGRID) [PMID 34709727]; CLEC4E (BioGRID) [PMID 34709727]; COX4I2 (IntAct/BioGRID) [PMID 30021884]; CTAGE7P (BioGRID) [PMID 33961781]; CUL7 (BioGRID) [PMID 24711643]; CXADR (BioGRID) [PMID 34079125]; DCAF4 (BioGRID) [PMID 30945288]; DNAJC5 (BioGRID) [PMID 33957083]; DPP4 (BioGRID) [PMID 34709727]; DYNLL1 (IntAct/BioGRID) [PMID 26496610, 33961781, 35271311]; DYNLL2 (BioGRID) [PMID 33961781, 35271311]; DYRK1A (BioGRID) [PMID 30979931]; EBAG9 (BioGRID) [PMID 34079125]; ECPAS (BioGRID) [PMID 20682791]; EFTUD2 (BioGRID) [PMID 28515276].
GOLGB1 interacts with EGFR (BioGRID) [PMID 28065597]; ELOVL5 (BioGRID) [PMID 34079125]; ERBB3 (IntAct/BioGRID) [PMID 35384245]; ERGIC1 (BioGRID) [PMID 22939629, 34079125]; ERGIC2 (BioGRID) [PMID 34079125]; ESR1 (IntAct/BioGRID) [PMID 31527615]; ESR2 (BioGRID) [PMID 29509190]; EWSR1 (BioGRID) [PMID 24999758]; EZR (IntAct/BioGRID) [PMID 29568061]; FURIN (BioGRID) [PMID 34709727]; GAK (IntAct/BioGRID) [PMID 26496610]; GJA1 (BioGRID) [PMID 34079125]; GJD3 (BioGRID) [PMID 34079125]; GOLGA1 (BioGRID) [PMID 34079125]; GOLGA2 (BioGRID) [PMID 34079125]; GOLGA4 (IntAct/BioGRID) [PMID 30021884]; GORASP1 (BioGRID) [PMID 34079125]; GORASP2 (IntAct) [PMID 20608975]; HDAC1 (BioGRID) [PMID 34709266]; HDAC6 (BioGRID) [PMID 35676659]; HNRNPL (BioGRID) [PMID 28611215]; HNRNPU (IntAct/BioGRID) [PMID 30021884]; HRAS (IntAct) [PMID 30194290]; HSD17B11 (BioGRID) [PMID 34079125]; HSD3B7 (BioGRID) [PMID 34079125].
GOLGB1 interacts with HSPA8 (BioGRID) [PMID 32687490]; IFITM1 (BioGRID) [PMID 34709727]; IFITM3 (BioGRID) [PMID 34709727]; IPPK (IntAct/BioGRID) [PMID 28514442]; ITSN2 (BioGRID) [PMID 22558309]; KCNK3 (IntAct) [PMID 36012204]; KDM1A (BioGRID) [PMID 34079125, 34709266]; LAMP1 (IntAct/BioGRID) [PMID 29568061, 34079125]; LAMP2 (BioGRID) [PMID 34079125]; LAMP3 (BioGRID) [PMID 34079125]; LAMTOR1 (BioGRID) [PMID 34079125]; LCK (BioGRID) [PMID 34079125]; LGALS9 (BioGRID) [PMID 31995728]; LMAN1 (BioGRID) [PMID 34079125]; LPAR1 (BioGRID) [PMID 26186194, 33961781]; LRRK2 (IntAct) [PMID 31046837]; LTK (IntAct/BioGRID) [PMID 35384245]; MAPK7 (IntAct/BioGRID) [PMID 20936779]; MARCHF5 (BioGRID) [PMID 32877691]; MMP14 (IntAct) [PMID 20608975]; MSX2 (BioGRID) [PMID 35356984]; MTNAP1 (BioGRID) [PMID 32877691]; NAA40 (BioGRID) [PMID 33916271]; NDUFA1 (IntAct/HPRD) [PMID 16169070]; NOD2 (BioGRID) [PMID 27812135].
GOLGB1 interacts with NRAS (IntAct/BioGRID) [PMID 30194290]; NRP1 (BioGRID) [PMID 34709727]; NUP155 (BioGRID) [PMID 34079125]; NUP35 (BioGRID) [PMID 24927568, 32344865]; OBSL1 (BioGRID) [PMID 24711643]; OCLN (BioGRID) [PMID 34079125]; OCRL (IntAct) [PMID 25107275]; OTULINL (BioGRID) [PMID 31056421]; PDGFRA (IntAct/BioGRID) [PMID 35384245]; PDHA1 (IntAct/BioGRID) [PMID 29128334]; PFN1 (BioGRID) [PMID 34079125]; PFN2 (IntAct/BioGRID/HPRD) [PMID 16169070]; PHF21A (BioGRID) [PMID 34709266]; PHLPP1 (BioGRID) [PMID 33397691]; PIH1D1 (BioGRID) [PMID 28515276]; PIK3IP1 (BioGRID) [PMID 33961781]; PLEKHA4 (BioGRID) [PMID 31091453]; PRC1 (BioGRID) [PMID 31586073]; PRKN (BioGRID) [PMID 35256949]; PTPN11 (IntAct) [PMID 35384245]; PTPN2 (IntAct) [PMID 16595549]; PXMP2 (BioGRID) [PMID 34079125]; PXN (BioGRID) [PMID 34079125]; RAB11A (BioGRID) [PMID 34079125]; RAB1A (IntAct) [PMID 22228731].
GOLGB1 interacts with RAB2A (BioGRID) [PMID 34079125]; RAB35 (BioGRID) [PMID 34079125]; RAB3B (BioGRID) [PMID 34079125]; RAB4A (BioGRID) [PMID 34079125, 37232246]; RAB5A (BioGRID) [PMID 34079125]; RAB5C (BioGRID) [PMID 34079125]; RAB7A (BioGRID) [PMID 34432599]; RAB9A (BioGRID) [PMID 34079125]; RAC2 (BioGRID) [PMID 31871319]; RAC3 (BioGRID) [PMID 31871319]; RHBDD1 (BioGRID) [PMID 31177093]; RHBDF2 (BioGRID) [PMID 31177093]; RHOA (BioGRID) [PMID 31871319]; RHOC (BioGRID) [PMID 31871319]; RHOD (BioGRID) [PMID 31871319]; RHOF (BioGRID) [PMID 31871319]; RHOG (BioGRID) [PMID 31871319]; RHOH (BioGRID) [PMID 31871319]; RHOQ (BioGRID) [PMID 31871319]; RND2 (BioGRID) [PMID 31871319]; RNF4 (BioGRID) [PMID 29180619]; RNF43 (BioGRID) [PMID 34702444]; SAR1A (BioGRID) [PMID 35844135]; SAR1B (BioGRID) [PMID 35844135]; SCGN (IntAct/BioGRID) [PMID 26186194, 28514442, 33961781].
GOLGB1 interacts with SEPTIN10 (BioGRID) [PMID 34079125]; SF3A2 (BioGRID) [PMID 35271311]; SF3B3 (BioGRID) [PMID 35271311]; SKIL (BIND/IntAct/BioGRID/HPRD) [PMID 15231748]; SLC25A46 (BioGRID) [PMID 32877691]; SLC2A3 (IntAct/HPRD) [PMID 16169070]; SOD2 (IntAct) [PMID 20195357]; SQSTM1 (BioGRID) [PMID 30581152]; SREBF2 (IntAct/BioGRID) [PMID 20936779]; STX4 (BioGRID) [PMID 34079125]; STX6 (BioGRID) [PMID 34079125]; STX7 (BioGRID) [PMID 34079125]; SWSAP1 (IntAct) [PMID 31665741]; TASOR2 (IntAct/BioGRID) [PMID 30021884]; TEX35 (IntAct/BioGRID) [PMID 26186194, 28514442, 33961781]; TFRC (BioGRID) [PMID 34709727]; TGOLN2 (IntAct/BioGRID) [PMID 29568061]; TMED10 (IntAct/BioGRID) [PMID 26186194, 28514442, 33961781]; TMED2 (IntAct/BioGRID) [PMID 28514442, 33961781]; TMED5 (BioGRID) [PMID 33961781]; TMED9 (BioGRID) [PMID 33961781]; TMEM74 (BioGRID) [PMID 33961781]; TMOD1 (BioGRID) [PMID 34079125]; TMPRSS11B (BioGRID) [PMID 34709727]; TMPRSS4 (BioGRID) [PMID 34709727].
GOLGB1 interacts with TMT1A (BioGRID) [PMID 34079125]; TRIM33 (BioGRID) [PMID 36261009]; TRIM67 (BioGRID) [PMID 36215168]; UBE2I (IntAct/BioGRID) [PMID 20936779]; ULK3 (IntAct/BioGRID) [PMID 30021884]; USO1 (BIND/BioGRID/HPRD) [PMID 10931861, 11927603, 15718469]; USP7 (BioGRID) [PMID 25925205, 36243803]; VIRMA (BioGRID) [PMID 29507755]; VRK1 (IntAct) [PMID 19103756]; VTI1B (IntAct/HPRD) [PMID 16169070]; WAC (IntAct/BioGRID) [PMID 30021884]; WDR5 (BioGRID) [PMID 33022573]; YWHAQ (IntAct/BioGRID) [PMID 36931259]; ZFPL1 (BioGRID) [PMID 34079125].